protein-disulfide reductase (glutathione) activity
Saccharomyces cerevisiae S288C, Gene Ontology annotations

Catalysis of the reaction: 2 glutathione + protein-disulfide = glutathione disulfide+ protein-dithiol.

Identifier: GO:0019153
Synonyms: protein-disulphide reductase (glutathione) activity
Parent terms: is a protein-disulfide reductase activity; is a oxidoreductase activity, acting on a sulfur group of donors, disulfide as acceptor
Aspect: molecular function
Evidence codes: IDA direct assay

Genes annotated directly (3):
- MPD1 (protein disulfide isomerase MPD1): enables, IDA PMID:16002399
- EPS1 (protein disulfide isomerase EPS1): enables, IDA PMID:16002399
- EUG1 (protein disulfide isomerase EUG1): enables, IDA PMID:16002399
